# sevoflurane

Organism: Homo sapiens
Source: DSigDB
Evidence: approved drug, PubChem bioassay activity

Targets (23):
- GABRA1 (gamma-aminobutyric acid type A receptor subunit alpha1)
- GABRA2 (gamma-aminobutyric acid type A receptor subunit alpha2)
- GABRA3 (gamma-aminobutyric acid type A receptor subunit alpha3)
- GABRA4 (gamma-aminobutyric acid type A receptor subunit alpha4)
- GABRA5 (gamma-aminobutyric acid type A receptor subunit alpha5)
- GABRA6 (gamma-aminobutyric acid type A receptor subunit alpha6)
- GABRB1 (gamma-aminobutyric acid type A receptor subunit beta1)
- GABRB2 (gamma-aminobutyric acid type A receptor subunit beta2)
- GABRB3 (gamma-aminobutyric acid type A receptor subunit beta3)
- GABRD (gamma-aminobutyric acid type A receptor subunit delta)
- GABRE (gamma-aminobutyric acid type A receptor subunit epsilon)
- GABRG1 (gamma-aminobutyric acid type A receptor subunit gamma1)
- GABRG2 (gamma-aminobutyric acid type A receptor subunit gamma2)
- GABRG3 (gamma-aminobutyric acid type A receptor subunit gamma3)
- GABRP (gamma-aminobutyric acid type A receptor subunit pi)
- GABRQ (gamma-aminobutyric acid type A receptor subunit theta)
- GLRA1 (glycine receptor alpha 1)
- GLRB (glycine receptor beta)
- KCNK10 (potassium two pore domain channel subfamily K member 10)
- KCNK18 (potassium two pore domain channel subfamily K member 18)
- KCNK2 (potassium two pore domain channel subfamily K member 2)
- KCNK3 (potassium two pore domain channel subfamily K member 3)
- KCNK9 (potassium two pore domain channel subfamily K member 9)
